Organism: Escherichia coli K-12
Source: Gene Ontology annotations
Aspect: biological process
Evidence codes: IBA biological aspect of ancestor; IDA direct assay; IEA electronic annotation; IMP mutant phenotype

Genes annotated directly (7):
- miaA: acts upstream of or within, IMP PMID:379002; IMP PMID:93644 | involved in, IBA
- tapT: acts upstream of or within, IMP PMID:31804502; IMP PMID:31863583 | involved in, IDA PMID:31804502; IEA
- tilS: acts upstream of or within, IDA PMID:14527414 | involved in, IEA
- trhO: involved in, IDA PMID:31253794; IEA
- trhP: involved in, IDA PMID:31253794
- truB: involved in, IBA
- ttcA: acts upstream of or within, IMP PMID:14729701

Genes annotated directly: involved in, IEA (14):
cmoM, trmD, queG, queA, cmoB, miaB, tusA, tgt, mnmA, rimO, gluQ, mnmE, trmB, queF

Further genes annotated to more specific terms (44):
- cmoA (carboxy-S-adenosyl-L-methionine synthase)
- csdE (sulfur acceptor protein CsdE)
- dusA (tRNA-dihydrouridine synthase A)
- dusB (tRNA-dihydrouridine synthase B)
- dusC (tRNA-dihydrouridine(16) synthase)
- fmt (10-formyltetrahydrofolate:L-methionyl-tRNA(fMet) N-formyltransferase)
- folE (GTP cyclohydrolase 1)
- iscS (cysteine desulfurase IscS)
- mnmC
- mnmG (5-carboxymethylaminomethyluridine-tRNA synthase subunit MnmG)
- queC (7-cyano-7-deazaguanine synthase)
- queD (6-carboxy-5,6,7,8-tetrahydropterin synthase)
- queE (putative 7-carboxy-7-deazaguanine synthase QueE)
- rlmN
- rluA
- rluF
- selA (selenocysteine synthase)
- selD (selenide, water dikinase)
- selU
- tadA
- tcdA
- thiI
- tmcA
- trmA
- trmH
- trmJ
- trmL
- trmO
- truA
- truC
- truD
- tsaB (N(6)-L-threonylcarbamoyladenine synthase, TsaB subunit)
- tsaC (L-threonylcarbamoyladenylate synthase)
- tsaD (N(6)-L-threonylcarbamoyladenine synthase, TsaD subunit)
- tsaE (N(6)-L-threonylcarbamoyladenine synthase, TsaE subunit)
- tusB (sulfurtransferase complex subunit TusB)
- tusC (sulfurtransferase complex subunit TusC)
- tusD (sulfurtransferase complex subunit TusD)
- tusE (sulfur transfer protein TusE)
- yfhL (putative 4Fe-4S cluster-containing protein YfhL)
- yfiC
- yfjP (putative GTP-binding protein YfjP)
- yjtD
- ykfA (putative GTP-binding protein YkfA)

GO term: tRNA modification
The covalent alteration of one or more nucleotides within a tRNA molecule to produce a tRNA molecule with a sequence that differs from that coded genetically.
Identifier: GO:0006400
Parent terms: is a tRNA processing; is a RNA modification
Child terms with annotated genes: tRNA wobble base modification (31); tRNA dihydrouridine synthesis (3); tRNA threonylcarbamoyladenosine modification (4); charged-tRNA amino acid modification (2); tRNA methylation (17); tRNA pseudouridine synthesis (6); tRNA thio-modification (9); tRNA methylthiolation (1); tRNA acetylation (1); cyclic threonylcarbamoyladenosine biosynthetic process (2); tRNA seleno-modification (2)
